TMEM104
Homo sapiens, Harmonizome dataset Pathway Commons Protein-Protein Interactions

transmembrane protein 104.  (NCBI Entrez Gene Database, 54868)

Link: http://www.ncbi.nlm.nih.gov/gene/54868
Set type: interacting protein
Association: protein-protein associations from low-throughput or high-throughput protein-protein interaction data
Measurement: association by data aggregation

Genes (23):
- LIN28B (lin-28 RNA binding posttranscriptional regulator B)
- DHX33 (DEAH-box helicase 33)
- PWP2 (PWP2 small subunit processome component)
- PARP1 (poly(ADP-ribose) polymerase 1)
- STK25 (serine/threonine kinase 25)
- PPM1G (protein phosphatase, Mg2+/Mn2+ dependent 1G)
- USP36 (ubiquitin specific peptidase 36)
- WDR36 (WD repeat domain 36)
- TBL3 (transducin beta like 3)
- CHD4 (chromodomain helicase DNA binding protein 4)
- NUDCD1 (NudC domain containing 1)
- WDR3 (WD repeat domain 3)
- SHPRH (SNF2 histone linker PHD RING helicase)
- MPND (MPN domain containing)
- IFRD2 (interferon related developmental regulator 2)
- PPP6R3 (protein phosphatase 6 regulatory subunit 3)
- NUP85 (nucleoporin 85)
- ANKRD52 (ankyrin repeat domain 52)
- FANCI (FA complementation group I)
- GNL2 (G protein nucleolar 2)
- UBC (ubiquitin C)
- UTP18 (UTP18 small subunit processome component)
- DDX41 (DEAD-box helicase 41)
